MHC class II deficiency 3
Homo sapiens, GenCC gene-disease validity submissions

Identifier: MONDO:0971014

Genes (1):
- RFX5 (regulatory factor X5): strong (autosomal recessive, PanelApp Australia) PMID:7699327 PMID:7990905
